XYLT1-congenital disorder of glycosylation
Homo sapiens, GenCC gene-disease validity submissions

Identifier: MONDO:0018273

Genes (1):
- XYLT1 (xylosyltransferase 1): supportive (autosomal recessive, Orphanet) PMID:23982343
